Set: DNAH5
Species: Homo sapiens
Database: Harmonizome dataset NURSA Protein-Protein Interactions
Description: dynein, axonemal, heavy chain 5. This gene encodes a dynein protein, which is part of a microtubule-associated motor protein complex consisting of heavy, light, and intermediate chains. This protein is an axonemal heavy chain dynein. It functions as a force-generating protein with ATPase activity, whereby the release of ADP is thought to produce the force-producing power stroke. Mutations in this gene cause primary ciliary dyskinesia type 3, as well as Kartagener syndrome, which are both diseases due to ciliary defects. [provided by RefSeq, Oct 2009] (NCBI Entrez Gene Database, 1767)
Link: http://www.ncbi.nlm.nih.gov/gene/1767
Set type: interacting protein
Association: protein-protein associations by co-occurrence of proteins in complexes recovered using IP-MS
Measurement: protein complex by immuno-precipitation followed by mass spectrometry

Genes (16):
PPP2R2A, MPO, HLCS, CPD, TENT2, EIF3C, ANP32CP, CCDC88C, CCDC157, KIF2A, HMBOX1, MYH8, RAD51, PTBP2, FLACC1, FNDC11
